# negative regulation of apoptotic cell clearance

Organism: Canis lupus familiaris
Source: Gene Ontology annotations
Aspect: biological process
Evidence codes: IEA electronic annotation

Any process that stops, prevents or reduces the frequency, rate or extent of apoptotic cell clearance.

Genes annotated directly (1):
- HMGB1 (high mobility group box 1): involved in, IEA

Identifier: GO:2000426
Synonyms: negative regulation of apoptotic cell removal; negative regulation of efferocytosis; negative regulation of programmed cell clearance
Parent terms: is a negative regulation of phagocytosis; is a regulation of apoptotic cell clearance
Regulates: negatively regulates apoptotic cell clearance
